# proventriculus outer layer

Organism: Drosophila melanogaster
Source: FlyBase phenotype annotations (phenotypic class, or the anatomical structure affected)

The outer layer of the proventriculus, produced from the anterior projection of the endodermal midgut which grows over the esophagus. It can be divided into 2 zones, with the anterior region being formed by columnar cells and the posterior region by cuboidal cells. It is covered by a loose network of muscle fibers.

Genes whose perturbation gives this phenotype (2):
- hh (hedgehog): hh<21> PMID:7601002
- dve (defective proventriculus): dve<01738> PMID:10349623

Identifier: FBbt:00005755
Synonyms: outer wall of the cardia
Parent terms: is a gut epithelial section; part of proventriculus; part of midgut epithelium
